Organism: Rattus norvegicus
Source: Gene Ontology annotations
Aspect: biological process
Evidence codes: IBA biological aspect of ancestor; IEA electronic annotation; IMP mutant phenotype; ISO sequence orthology; ISS sequence or structural similarity; TAS traceable author statement

Genes annotated directly (9):
- Il34 (interleukin 34): involved in, IBA; ISO
- Csf1 (colony stimulating factor 1): acts upstream of or within, ISO | involved in, IBA; ISO
- Mir145 (microRNA 145): acts upstream of, ISO
- Id2 (inhibitor of DNA binding 2): acts upstream of or within, ISO
- Prkca (protein kinase C, alpha): involved in, ISS; ISO
- Ror2 (receptor tyrosine kinase-like orphan receptor 2): involved in, IMP PMID:25749876
- Lif (LIF, interleukin 6 family cytokine): acts upstream of or within, ISO
- Rb1 (RB transcriptional corepressor 1): acts upstream of or within, ISO
- Csf2 (colony stimulating factor 2): involved in, TAS PMID:14504066

Genes annotated directly: involved in, IEA; ISO (4):
Hcls1, Fadd, Casp8, Ripk1

Genes annotated directly: involved in, ISO (4):
- Hsf1 (heat shock transcription factor 1)
- Pf4 (platelet factor 4)
- Calca (calcitonin-related polypeptide alpha)
- Trib1 (tribbles pseudokinase 1)

Further genes annotated to more specific terms (1):
- Tgfb1 (transforming growth factor, beta 1)

GO term: positive regulation of macrophage differentiation
Any process that activates or increases the frequency, rate or extent of macrophage differentiation.
Identifier: GO:0045651
Synonyms: up regulation of macrophage differentiation; up-regulation of macrophage differentiation; upregulation of macrophage differentiation
Parent terms: is a positive regulation of myeloid leukocyte differentiation; is a regulation of macrophage differentiation
Regulates: positively regulates macrophage differentiation
Child terms with annotated genes: positive regulation of microglia differentiation (1)
